# abnormality of the anterior chamber

Organism: Homo sapiens
Source: Harmonizome dataset HPO Gene-Disease Associations
Set type: phenotype
Association: gene-phenotype associations by mapping disease genes to disease phenotypes
Measurement: association by data aggregation

Abnormality of the anterior chamber, which is the space in the eye that is behind the cornea and in front of the iris. (Human Phenotype Ontology, HP_0000593)

Genes (24):
B3GLCT RAB18 PITX3 LTBP2 PIK3R1 ADAMTS10 FBN1 ATOH7 CHST14 PXDN MITF FOXC1 TSPAN12 POMT1 POMT2 NDP LRP5 CRPPA ASXL1 SLC38A8 FOXE3 JAG1 PITX2 MASP1

Link: http://compbio.charite.de/hpoweb/showterm?id=HP:0000593
